Organism: Homo sapiens
Source: Enrichr
Each entry lists genes read from a pathway figure of a published paper.

STAT6, GATA3, NOX1, JAK1, IL13RA1 (PMC5503519 F9)
HNRNPK, TCF7L2, MYC, BCL2, PTEN, RAB22A, CD44 (PMC5503659 F3)
TXN, NNT, CD4, GCLC, CAT, GSR, GSS, GCLM (PMC5504267 F2)
TJP1, POMC, TH, STAT1, GRP, STAT3, STC1, IL6R (PMC5504949 F2)
SMAD3, SMAD2, TF, SMAD4, TRF, SMAD7, SMAD6 (PMC5505261 F3)
ARG1, STAT3, LILRB1, STAT6, LILRB2, HLA-G (PMC5505746 F1)
FAS, TRADD, FADD, TNF, TRAF2 (PMC550674 F2)
NRAS, MET, BRAF, KRAS, ROS1, EGFR (PMC5507646 F1)
KRT1, NOTCH1, EGF, LRIG1, KRT10, EGFR, FOXN1 (PMC5507681 F8)
MAL, RPE, CIT, TKT, CS, OGDH (PMC5508010 F2)
KIT, MAL, IDH2, RPE, F2, CIT, OGDH (PMC5508010 F4)
CD86, IL10, APC, CD80, CD28, CTLA4 (PMC5508315 F1)
RHEB, STAC, SIRT6, TSC2, TNF, TSC1, SIRT1, MTOR (PMC5508527 F3)
RYK, JUN, APC, LRP6, LRP5 (PMC5508596 F1)
FABP4, MRAS, RRAS2, PLIN2, FGF1, CD36 (PMC5509646 F6)
SGPL1, GBA1, SPHK2, SPHK1, GLS (PMC5509685 F1)
DUSP6, BMPR2, SMAD4, SMURF1, SRF, PDK1, ELK1 (PMC4122622 F1)
AR, CYP17A1, BMP4, BMPR2, SMAD5, SMAD4, SMAD1, CYP19A1 (PMC5512069 F8)
NRAS, RET, NTRK3, NTRK1, HRAS, BRAF, KRAS, MTOR (PMC5512163 F2)
RET, TERT, EIF1AX, TP53, BRAF, MTOR (PMC5512163 F3)
IRS1, CITED4, PI3, NRF1, IGF1 (PMC5512429 F3)
DAO, CASP9, ERBB2, RARA, FHIT, EGFR (PMC5514100 F15)
IL22, CD4, STAT3, CCL20, LPL, IL22B, IFNG, CCR6 (PMC5514694 F9)
AQP3, AQP1, IGF1R, CFTR, MCU (PMC7409684 F1)
SET, NOTCH1, STAT3, CDH1, EZH2, BMPR1B, RAF1 (PMC5514966 F4)
SOCS3, STAT3, LIF, JAK1, JAK2 (PMC3823708 F9)
CBR3, FMO1, FMO3, CYP3A4, FMO5 (PMC5515859 F8)
GAL, HSF1, TPK1, NRG1, NRG2, C2 (PMC5516868 F1)
STAT1, IFNGR1, STAT2, IRF9, IFNLR1, IRF7, IFNAR1 (PMC7148637 F40)
CYLD, SHARPIN, TRADD, HAP1, MLKL (PMC5520166 F3)
ATG3, BCLAF1, ATG16L1, ATG4D, ATG7, ATG5 (PMC5520455 F2)
AKT3, AKT1, AKT2, PTEN, IGF1, PDK1 (PMC5520506 F1)
CASP8, CASP9, CDK6, CDK4, CDK2, BAX (PMC5520734 F7)
IRS1, RHEB, PTEN, TSC2, ULK1, TSC1, OTP, PDK1 (PMC5520851 F1)
ABCA1, CDKN2B, LRP1, E2F4, CALR (PMC3938254 F7)
SMAD3, SMAD2, GSK3B, SOX2, APC, SMAD4, CDH1 (PMC5522315 F3)
SMAD3, SMAD2, LEFTY2, SMAD4, PIK3IP1, KLF10, MAP3K5, ATF4 (PMC7193415 F8)
CAND1, SRI, CUL1, NEDD8, SKP1, SKP2 (PMC3849489 F4)
FH, PC, APC, PCX, MAL, FLNB, CS (PMC5524075 F7)
CBS, CAT, TST, SQOR, GSS (PMC5525000 F1)

Collection: PFOCR Pathways 2023
